SNU620
Homo sapiens, Harmonizome dataset DepMap CRISPR Gene Dependency

Stomach Adenocarcinoma cell line (Cancer Dependency Map)

Link: https://depmap.org/portal/cell_line/ACH-000325
Set type: cell line
Association: gene-cell line associations by sensitivity of cell line to gene knockdown
Measurement: relative cell proliferation

Genes (823):
TSSC4, KIR3DL2, FBXL13, GATA4, OR13G1, FAXDC2, ZNF660, ZNF649, BANF2, MBOAT4, ABCF3, SH2B3, HOXB13, TAF9B, SLC3A1, ZNF583, PYCR3, GLB1, OR52I1, ETFA, SLC6A14, KLF3, LRRC63, TNFRSF9, TLL1,
PARVG, UPK3A, CLRN1, TGFB1I1, TMEM247, C2orf42, STMN4, DMBX1, CARF, MRGPRX4, APOL1, TOM1L2, KIAA1217, CT47B1, LHFPL1, PENK, ULBP3, PANX2, VAV2, CLEC12B, STRN4, ASCL4, HYCC2, SIL1, SMIM14,
IFT122, IL26, DEPDC1B, LHB, CYP1B1, UBR3, ST6GALNAC6, EZR, AHSP, JOSD2, SMIM9, OR51B6, DCHS2, PPP5C, NAA11, UTRN, NRSN1, KREMEN1, SAMD7, DNAJC7, FOXG1, SPINT2, MFF, GSTCD, CAPS2,
CD1E, SH3YL1, KCNK17, MPPED1, GPR4, DEFB134, AMT, FREM2, XKR4, S1PR1, FZD2, VAT1L, OR6A2, PCDHA9, ASCC2, GDF7, MPP1, SLC25A43, CDC14B, UBL7, LRRC26, ZFYVE19, MAGEF1, SKIL, TMEM126B,
MAPK7, RASEF, UGT1A7, ARHGEF10L, TRAF1, TRPC6, NR4A3, LZTS2, G6PC2, NEK9, FUT6, PDLIM7, PCSK4, VENTX, CLIC6, GDA, CCDC138, LLGL2, NYAP2, SLA, TMEM47, OR4F15, PCDH11X, GABRG3, DNASE1,
TP53INP1, LRP10, SLC2A14, OR10A3, ELSPBP1, MTR, OR5K4, CYP3A5, CBLN4, CCDC117, C22orf39, PATE4, DIS3L2, GSTA3, MAPK6, BICRA, GBP2, POTEM, SLC15A3, ZNF843, TDRD9, BRD9, DAO, PTDSS2, ZNF705G,
FHL5, TBC1D15, OR10Z1, ANKRD13B, FGF10, CCL14, CT55, TOP3B, CCDC126, KBTBD11, LYPD2, TMEM190, FAM117B, ZFYVE26, AGPAT2, NTF4, CNKSR1, NEK5, LIPT2, TMEM169, HOXA10, SSTR5, SLC5A3, IRGC, USP26,
ABL2, OTUD3, ZFAND2B, MTRF1, PROSER2, S100Z, FOXL2NB, SEZ6L, CA5B, ZNF600, COL1A2, FXYD1, GATM, FBXO15, AKT1, ZGPAT, DUSP8, DHX34, WNT2B, CFAP90, MLH1, KANK3, DOCK3, CSRP2, MAP4,
GALNT10, SURF1, HAO1, TMEM200A, ADSS1, GLO1, NUDT16, FGL1, JCHAIN, AHSA1, PPP1R3G, EPB41L5, GP5, IZUMO4, OR6V1, NUDT11, HAGHL, SOX8, ZFYVE1, HRH3, EDN3, ACTRT2, SHROOM2, EIPR1, ITIH6,
SEC31B, BMP15, DCSTAMP, ARMCX6, ALKBH3, TKTL2, NAV1, GFRA1, WSCD2, DUSP4, CPN1, CHST9, SV2B, OR2G3, NIPSNAP3B, CBX7, ADGRL2, LPCAT3, FYB1, PAX1, CRYGA, EPHX3, OR4S1, SDC3, KCTD2,
OR6Q1, BPIFB6, GNAZ, TRIM7, ZDHHC20, ADIRF, KIR2DL1, RTL8B, SLC19A3, SEMA3E, ORAI3, SIDT2, CRIP2, OR51B5, ATP1A4, DENND2D, JPH1, MKI67, COX4I2, GAGE12H, PML, SCN3B, OR1J2, PASK, FAM86B2,
C10orf105, CNKSR2, VTCN1, TMEM127, ACSM4, AHCYL2, ABCA10, TTC12, VGF, MLLT6, HTT, CD247, TMEM100, GPM6A, GP1BB, ZNF418, CDIP1, MRPL1, SBNO2, METTL25B, ADAMTS14, TNFRSF25, HOXA9, USP17L10, SEC31A,
CHCHD7, CACUL1, HTR3E, SULT1A1, SPATA31G1, SSPN, STOX2, GRK6, CFHR1, SCO2, COX15, L3MBTL3, GGACT, AP1B1, TSPYL1, COL5A3, ESRP1, TCF7L2, CRIM1, KIF9, APBB1, FAM167A, TBX3, MADCAM1, LIPJ,
PTPN1, SGK2, TAS1R3, TRIP6, PAPLN, PELI2, EML3, NKX3-2, LMX1B, PABPN1L, MARCHF1, TXNDC15, OR5B17, SPINK13, RHOT2, KIF27, HS3ST3B1, VPS26A, OR2M2, GM2A, GSR, GPATCH2L, FIBIN, MTERF4, OR1G1,
MAZ, NTM, MFN1, CANT1, NLRP12, OTP, OR6C75, NLK, KRT2, CLIC2, STAT5B, FGF2, OR51T1, MSANTD3, MAGEA10, GDF2, OR1D5, FOXN3, DEFB125, ARHGEF33, KCTD17, LEMD3, TTYH2, AQP5, LMCD1,
KLF15, SLC66A3, PRR29, CDH9, FN1, ABCC1, ANK3, SERPINH1, UBE2A, FBXL6, GALNT14, NME6, SLC8A1, MAPKAPK5, TTC7A, UBLCP1, DRG1, CITED2, PRM2, ANGEL1, MTTP, NDST2, SRGAP3, MYH7, EQTN,
PATE1, CYB5D1, APOBEC3B, DNAI2, IL17RD, ALG12, IL36R, ATRAID, HMX1, RAET1G, PSPC1, CARNS1, KCNJ16, RBM26, CEP162, PDE2A, KMT2A, HDGF, SGSM2, SETD6, GFM2, SAR1A, TRAP1, IER5L, HLA-G,
SFTPA2, CTLA4, IGSF11, CTNNB1, TPO, AMN, NLRC4, CNGA2, WDR6, KAT6B, NPPC, FASTKD4, ZNF136, DMAC1, SCO1, DDX60, KIF26B, RAB3D, VWC2L, THTPA, FKBPL, TRIM60, MRM3, HIPK3, BIRC7,
OR5AP2, ARHGAP10, TMEM178A, ACMSD, FREM3, CCDC160, OR2M3, KISS1, FGR, CCL7, USP17L13, MTG1, WBP1L, PTX3, PIERCE1, ATRNL1, PLA2G1B, CFAP126, ANTXR1, GLUD1, TSPAN1, DEFA6, TMPRSS11A, AAMDC, LCN2,
MMACHC, FDFT1, PITPNA, CCDC90B, MAB21L2, INSYN2B, GPR149, CTXN3, GAP43, NEURL1B, EZH1, PHPT1, COX18, STK35, ABHD12, BMPR1A, CTRB2, RAB40B, MAP2K5, TCEA1, RIPOR1, RBM12, TAS1R1, TMED4, CACNA1H,
SH3GL2, HAAO, TNFRSF10A, IFT81, POTEH, UBE2L6, SEMA7A, TTC22, FIZ1, MZF1, NARS2, FOXB2, LHX6, PDE4B, TATDN2, C20orf202, DNAAF1, RAB5B, OTUB1, CD63, ARHGAP32, ZNRF2, NMBR, SLC12A3, ARHGEF35,
LYPD1, OR52N2, PRKAG3, MAGEB10, MEIS3, CASP5, PRDM16, GNPTG, PARP16, ASF1A, HABP4, CAB39, RPS6KA1, ROR2, TMED3, FPR1, C22orf31, NDUFA10, CNP, DUSP3, SLC25A46, ONECUT3, VPS4B, SLC36A2, ZNF778,
RARG, CRAMP1, EFCAB6, SNCB, APOE, IER3IP1, CEP85L, SOX2, KAZALD1, NDUFB2, MRPL2, SHOC2, DMRT2, TSPOAP1, NEBL, NDUFA9, RORB, FJX1, DCPS, A4GNT, PTGER1, PCDHA13, PLAG1, SAGE1, TUSC2,
FOXO3B, CLDN22, VAMP1, NAT2, HAL, RAVER1, CCL22, GPR135, FGF7, DPP7, INSYN1, SORCS3, TMEM259, KLRC2, SLURP2, OR2L3, TNFRSF13C, ARNT2, VSIG1, NPHP1, NDUFV2, BCL9L, POC5, THOP1, OR2K2,
SNAI3, MRPS33, ZNF835, SP9, FBXO44, GAN, F3, PRSS36, ZNF844, HYAL2, SCAPER, TMEM43, C14orf180, F12, BEAN1, COA6, KRTAP5-10, RMND1, REG1B, STAT5A, ATP2B1, OR2T35, SIAH3, ETFB, AOX1,
SH2D1B, NOA1, GNL1, GPR157, GCAT, CCDC180, OR14I1, EHD2, GUCY2F, HDAC5, RABIF, HNF4A, MRPL22, PAFAH2, HSPH1, METAP1D, RANBP17, SPATA46, UGP2, ACAA1, KIAA1549L, RUBCN, PPEF2, TMEM65, NEUROG3,
FASTKD5, PAQR7, CARS2, MAFA, PSG5, SGCA, OR9K2, PCDHGA2, FAM110C, TMEM218, DYSF, ADIPOQ, MTNR1B, RCBTB2, REV1, KLK14, NMNAT3, NREP, DARS2, RAB11A, TCTN2, EBF2, HPN, USP48, INSIG1,
MARVELD3, APOBEC3C, LCE1B, ZNF395, GALNTL5, MRPL42, ADCK1, BTBD1, IFNA17, BARHL1, OTUD7A, SPOP, SLC16A4, CCDC88B, RAG2, ELOVL2, SEC14L4, SLC66A1, EFCAB12, ST3GAL3, SLC22A3, YIF1B, PCDH17, MAL, AKR1B1,
RHOF, CALHM3, KPNA1, ANKRD40, MGME1, LACC1, APLN, ZNF787, MRPL51, AGBL4, NMNAT1, TMEM217, PARD3B, ZNF438, H3C3, GPC2, IFI27, TMEM145, SPATA31A1, LAMB2, CAMLG, ACSM5, E2F1, UBAC1, ZNF726,
ZNF566, MRPS30, IFNA2, ZNF773, LOXL2, OR9Q2, KRABD5, TMEM198, DSG3, EDAR, CTC1, SLC30A2, ZNF541, FLNC, C1QTNF2, LZTS1, LDHA, ARFIP2, CCNP, CLSTN2, GPSM2, TWF2, SPMIP8, HTRA3, CEBPA,
GIMAP8, DCAF11, CAGE1, VPS29, FAM222B, ZNF41, BAG4, CD28, TENT5A, IST1, H2BC1, ECHDC3, PRXL2A, SPG11, UBE2G2, TNFSF18, CYP8B1, PTPRB, RNF208, C9orf85, PMM2, SAV1, EDC3, SUPT7L, IRS4,
ZNF709, FAM185A, PTN, FOXE3, CCNJL, GET4, CORIN, SPRR4, LDHAL6B, ZNF594, SAMD4B, NEUROG2, NGFR, CLEC2D, CYTH3, GLT8D2, IFT56, AURKAIP1, FXR2, BCL2L12, H1-5, DERL2, OLR1, HARS2, BAG6,
CIAO2A, UBE2Z, CDK14, PET117, HBQ1, AASDH, ZNF589, ACR, ING1, ZNF473, BIRC6, CDK2AP1, PM20D1, SLC7A5, OR5K3, SLC39A9, RNF41, PET100, C8orf48, ZNF410, NDUFV1, RHOV, GABARAPL1
